Compound: OXYMETHOLONE
Species: Homo sapiens
Database: DGIdb

Targets (9):
- ALDH1A1 (aldehyde dehydrogenase 1 family member A1): DTC
- AR (androgen receptor): agonist; ChEMBL, DTC
- CYP3A4 (cytochrome P450 family 3 subfamily A member 4): DTC
- EHMT2 (euchromatic histone lysine methyltransferase 2): DTC
- EPO (erythropoietin): NCI
- ESR1 (estrogen receptor 1): DTC
- NFE2L2 (NFE2 like bZIP transcription factor 2): DTC
- NPSR1 (neuropeptide S receptor 1): DTC
- PLG (plasminogen): NCI
